Organism: Homo sapiens
Source: miEAA, miRWalk GO mature

microRNAs (20):
hsa-miR-215-5p, hsa-miR-192-5p, hsa-miR-92a-3p, hsa-miR-1-3p, hsa-miR-26b-5p, hsa-miR-34a-5p, hsa-miR-590-3p, hsa-miR-373-3p, hsa-miR-100-5p, hsa-miR-124-3p, hsa-miR-30a-5p, hsa-miR-132-3p, hsa-miR-210-3p, hsa-miR-766-3p, hsa-miR-15b-5p, hsa-let-7b-5p, hsa-miR-16-5p, hsa-miR-27a-3p, hsa-miR-96-5p, hsa-miR-375-3p

microRNA set: GO0030870 mre11 complex
